glyceraldehyde-3-phosphate biosynthetic process
Xenopus laevis, Gene Ontology annotations

The chemical reactions and pathways resulting in the formation of glyceraldehyde-3-phosphate, an important intermediate in glycolysis.

Identifier: GO:0046166
Synonyms: glyceraldehyde 3-phosphate biosynthesis; glyceraldehyde 3-phosphate biosynthetic process; glyceraldehyde-3-phosphate anabolism; glyceraldehyde-3-phosphate biosynthesis; glyceraldehyde-3-phosphate formation; glyceraldehyde-3-phosphate synthesis
Parent terms: is a glyceraldehyde-3-phosphate metabolic process; is a aldehyde biosynthetic process; is a organophosphate biosynthetic process; is a carbohydrate derivative biosynthetic process
Aspect: biological process
Evidence codes: ISS sequence or structural similarity

Genes annotated directly (1):
- tpi1.S (triosephosphate isomerase 1 S homeolog): acts upstream of or within, ISS
